Transcription factor: Hoxa5 (homeobox A5)
Organism: Mus musculus
Source: TFLink, small-scale evidence

Targets (7):
- Th (tyrosine hydroxylase): inferred by curator [TRED, TRRUST]; PMID 17202159, 12670698, 29087512
- Hoxa5 (homeobox A5): inferred by curator [TRED]; PMID 17202159
- Vim (vimentin): inferred by curator [TRED]; PMID 17202159
- Trp53 (transformation related protein 53): inferred by curator [TRRUST]; PMID 20042682, 29087512
- Ncam1 (neural cell adhesion molecule 1): inferred by curator [TRED]; PMID 17202159
- Ptx3 (pentraxin related gene): inferred by curator [TRED]; PMID 17202159
- Igfbp1 (insulin-like growth factor binding protein 1): inferred by curator [TRED, TRRUST]; PMID 12163409, 17202159, 29087512
